Neurodevelopmental disorder-spasticity-movement disorder-epileptic syndrome
Homo sapiens, Orphanet rare diseases and associated genes

Identifier: ORPHA:684240
Parent terms: is a Syndrome with microcephaly as a major feature; is a Monogenic disease with epilepsy; is a Rare genetic hyperkinetic movement disorder; is a Rare syndromic intellectual disability without multiple congenital anomalies/dysmorphic syndrome; is a Rare hyperkinetic movement disorder

Associated genes (1):
- YIF1B (Yip1 interacting factor homolog B, membrane trafficking protein): disease-causing germline mutation(s) (loss of function), PMID:32006098
